Meningitis, Escherichia coli
Mus musculus, miEAA, MNDR mature

microRNAs (25):
mmu-miR-106a-5p, mmu-miR-106b-3p, mmu-miR-142a-3p, mmu-miR-146a-5p, mmu-miR-152-3p, mmu-miR-155-5p, mmu-miR-15b-5p, mmu-miR-16-1-3p, mmu-miR-17-5p, mmu-miR-181a-1-3p, mmu-miR-181c-5p, mmu-miR-18a-5p, mmu-miR-199a-3p, mmu-miR-19a-3p, mmu-miR-19b-3p, mmu-miR-203-3p, mmu-miR-20a-5p, mmu-miR-214-3p, mmu-miR-21a-5p, mmu-miR-223-3p, mmu-miR-322-5p, mmu-miR-362-5p, mmu-miR-451a, mmu-miR-486b-5p, mmu-miR-93-5p
